Organism: Homo sapiens
Source: Harmonizome dataset DisGeNET Gene-Disease Associations
Set type: disease
Association: gene-disease associations curated from genetic association studies
Measurement: genetic association by data aggregation from genome-wide association and other genetic association studies

Genes (66):
ABCG5, ABCG8, ACE, ACSM3, ADIPOQ, ADIPOR1, ADIPOR2, ADRB3, AGT, APOA2, APOA4, APOB, APOC4, BCHE, CALR, CD36, CD59, CETP, CHDH, CP, CRP, ENPP1, FABP2, GCG, GYS1,
HSP90AA1, IGF1, IGF2, IGFBP3, INS, INSR, IRS1, KRT16, LEP, LIPA, LMNA, LOC102723407, LPL, MTTP, NOS3, NR0B2, PCSK1, PDE3B, PIK3CA, PIK3CB, PIK3CD, PIK3CG, PKD1, PLG, PNPLA3,
PPARA, PPARG, PPARGC1A, PPP1R3A, PTEN, PTPN1, RETN, SERPINE1, SHBG, SIRT1, SLC27A4, TM6SF2, TNF, TPD52, TRIM37, VWF

Gene set: Insulin Resistance
diminished effectiveness of insulin in lowering plasma glucose levels (Experimental Factor Ontology, EFO_0002614)
Link: https://www.disgenet.org/browser/0/1/0/C1852091
